# dosage

Organism: Homo sapiens
Source: Harmonizome dataset GeneRIF Biological Term Annotations
Set type: biological term
Association: gene-biological term associations from literature-supported statements describing functions of genes
Measurement: association by literature curation

Genes (146):
- ABCB1 (ATP binding cassette subfamily B member 1)
- ABCC1 (ATP binding cassette subfamily C member 1 (ABCC1 blood group))
- ACE (angiotensin I converting enzyme)
- ADRA1A (adrenoceptor alpha 1A)
- AGTR1 (angiotensin II receptor type 1)
- AKT1 (AKT serine/threonine kinase 1)
- APP (amyloid beta precursor protein)
- ATF4 (activating transcription factor 4)
- ATRX (ATRX chromatin remodeler)
- ATXN2 (ataxin 2)
- BAGE2 (BAGE family member 2 (pseudogene))
- BCL2 (BCL2 apoptosis regulator)
- BDNF (brain derived neurotrophic factor)
- BIN1 (bridging integrator 1)
- BRCA1 (BRCA1 DNA repair associated)
- BRCA2 (BRCA2 DNA repair associated)
- C4A (complement C4A (Chido/Rodgers blood group))
- C4B (complement C4B (Chido/Rodgers blood group))
- CCL3L1 (C-C motif chemokine ligand 3 like 1)
- CCND1 (cyclin D1)
- CDKN1A (cyclin dependent kinase inhibitor 1A)
- CFHR1 (complement factor H related 1)
- CFHR3 (complement factor H related 3)
- CHIT1 (chitinase 1)
- CHRNA7 (cholinergic receptor nicotinic alpha 7 subunit)
- CLCN1 (chloride voltage-gated channel 1)
- COQ2 (coenzyme Q2, polyprenyltransferase)
- CORO1C (coronin 1C)
- CR1 (complement C3b/C4b receptor 1 (Knops blood group))
- CREBBP (CREB binding lysine acetyltransferase)
- CSF3 (colony stimulating factor 3)
- CSNK2A1 (casein kinase 2 alpha 1)
- CTLA4 (cytotoxic T-lymphocyte associated protein 4)
- CTNNA3 (catenin alpha 3)
- CYP19A1 (cytochrome P450 family 19 subfamily A member 1)
- CYP2B6 (cytochrome P450 family 2 subfamily B member 6)
- CYP2C19 (cytochrome P450 family 2 subfamily C member 19)
- CYP2C8 (cytochrome P450 family 2 subfamily C member 8)
- CYP2C9 (cytochrome P450 family 2 subfamily C member 9)
- CYP2D6 (cytochrome P450 family 2 subfamily D member 6 (gene/pseudogene))
- CYP3A5 (cytochrome P450 family 3 subfamily A member 5)
- CYP4F2 (cytochrome P450 family 4 subfamily F member 2)
- DDIT3 (DNA damage inducible transcript 3)
- DEL22Q11.2 (Chromosome 22q11.2 deletion syndrome, distal)
- DPYD (dihydropyrimidine dehydrogenase)
- DYRK1A (dual specificity tyrosine phosphorylation regulated kinase 1A)
- EGFR (epidermal growth factor receptor)
- EPO (erythropoietin)
- ERBB2 (erb-b2 receptor tyrosine kinase 2)
- ESR1 (estrogen receptor 1)
- F8 (coagulation factor VIII)
- FABP2 (fatty acid binding protein 2)
- FCGR3B (Fc gamma receptor IIIb)
- FGF3 (fibroblast growth factor 3)
- FGFR3 (fibroblast growth factor receptor 3)
- FMR1 (fragile X messenger ribonucleoprotein 1)
- FOXC1 (forkhead box C1)
- FOXG1 (forkhead box G1)
- FYN (FYN proto-oncogene, Src family tyrosine kinase)
- GBA1 (glucosylceramidase beta 1)
- GRK2 (G protein-coupled receptor kinase 2)
- GRN (granulin precursor)
- H19 (H19 imprinted maternally expressed transcript)
- HAND1 (heart and neural crest derivatives expressed 1)
- HIF1A (hypoxia inducible factor 1 subunit alpha)
- HLA-DQB1 (major histocompatibility complex, class II, DQ beta 1)
- HLA-DRB1 (major histocompatibility complex, class II, DR beta 1)
- HSD17B10 (hydroxysteroid 17-beta dehydrogenase 10)
- HTR3A (5-hydroxytryptamine receptor 3A)
- HUWE1 (HECT, UBA and WWE domain containing E3 ubiquitin protein ligase 1)
- IGFALS (insulin like growth factor binding protein acid labile subunit)
- IRS1 (insulin receptor substrate 1)
- JAG1 (jagged canonical Notch ligand 1)
- JAK2 (Janus kinase 2)
- JUN (Jun proto-oncogene, AP-1 transcription factor subunit)
- KDM5C (lysine demethylase 5C)
- KDR (kinase insert domain receptor)
- KRAS (KRas proto-oncogene, GTPase)
- LCE3B (late cornified envelope 3B)
- LCE3C (late cornified envelope 3C)
- LEP (leptin)
- LETM1 (leucine zipper and EF-hand containing transmembrane protein 1)
- LMBR1 (limb development membrane protein 1)
- LRIG1 (leucine rich repeats and immunoglobulin like domains 1)
- LRRK2 (leucine rich repeat kinase 2)
- MALT1 (MALT1 paracaspase)
- MAPK14 (mitogen-activated protein kinase 14)
- MC1R (melanocortin 1 receptor)
- MECP2 (methyl-CpG binding protein 2)
- MED25 (mediator complex subunit 25)
- MET (MET proto-oncogene, receptor tyrosine kinase)
- MMP9 (matrix metallopeptidase 9)
- MTOR (mechanistic target of rapamycin kinase)
- MYBPC3 (myosin binding protein C3)
- NDE1 (nudE neurodevelopment protein 1)
- NDEL1 (nudE neurodevelopment protein 1 like 1)
- NEWENTRY
- NGF (nerve growth factor)
- NOTCH1 (notch receptor 1)
- NR5A1 (nuclear receptor subfamily 5 group A member 1)
- NTRK1 (neurotrophic receptor tyrosine kinase 1)
- NUP153 (nucleoporin 153)
- OTX2 (orthodenticle homeobox 2)
- PIK3CA (phosphatidylinositol-4,5-bisphosphate 3-kinase catalytic subunit alpha)
- PINK1 (PTEN induced kinase 1)
- PKD1 (polycystin 1, transient receptor potential channel interacting)
- PLP1 (proteolipid protein 1)
- PMP22 (peripheral myelin protein 22)
- PRKN (parkin RBR E3 ubiquitin protein ligase)
- PRL (prolactin)
- PRNP (prion protein (Kanno blood group))
- PTEN (phosphatase and tensin homolog)
- PTPN22 (protein tyrosine phosphatase non-receptor type 22)
- QDPR (quinoid dihydropteridine reductase)
- RAB39B (RAB39B, member RAS oncogene family)
- RAI1 (retinoic acid induced 1)
- RET (ret proto-oncogene)
- RUNX1 (RUNX family transcription factor 1)
- S100A8 (S100 calcium binding protein A8)
- SELPLG (selectin P ligand)
- SGCE (sarcoglycan epsilon)
- SHOX (SHOX homeobox)
- SLC2A3 (solute carrier family 2 member 3)
- SLC30A8 (solute carrier family 30 member 8)
- SMAD3 (SMAD family member 3)
- SMN1 (survival of motor neuron 1, telomeric)
- SMN2 (survival of motor neuron 2, centromeric)
- SNCA (synuclein alpha)
- SPANXB1 (SPANX family member B1)
- SPANXC (SPANX family member C)
- SPAST (spastin)
- STAT4 (signal transducer and activator of transcription 4)
- TACC3 (transforming acidic coiled-coil containing protein 3)
- TCF12 (transcription factor 12)
- TGFBI (transforming growth factor beta induced)
- TNFRSF11B (TNF receptor superfamily member 11b)
- TOP2A (DNA topoisomerase II alpha)
- TP53 (tumor protein p53)
- TPTE (transmembrane phosphatase with tensin homology)
- TWIST1 (twist family bHLH transcription factor 1)
- UGT1A1 (UDP glucuronosyltransferase family 1 member A1)
- VAMP7 (vesicle associated membrane protein 7)
- VCAN (versican)
- VKORC1 (vitamin K epoxide reductase complex subunit 1)
- YWHAE (tyrosine 3-monooxygenase/tryptophan 5-monooxygenase activation protein epsilon)
- ZMAT4 (zinc finger matrin-type 4)
